Gene set: PMC4028079-12864 2013 7037 MOESM4 ESM.xlsx-Additional file-GWL-GWAS-GWE EC 4 MASTL
Species: Homo sapiens
Database: Enrichr library Rummagene kinases
Study: PMC4028079
Set type: gene sets mined from supplementary tables of open-access papers
Resource: https://rummagene.com/

Genes (27):
ACTB ADK CD33 CDK1 CISD1 DLL3 ESCO2 HDAC9 ICA1 LMX1A LSM5 MRPL58 NEGR1 NRP1 NUF2 OPN5 PTK2B RET RGS4 SFTPD SIGLEC6 TLL2 TNFRSF21 UBE2D1 WARS2
ZNF488 ZWINT
